Organism: Homo sapiens
Source: Human Phenotype Ontology gene annotations

Genes with this phenotype in their diseases (38):
- SCN5A (sodium voltage-gated channel alpha subunit 5): sudden infant death syndrome (OMIM:272120)
- HLA-C (major histocompatibility complex, class I, C): psoriasis 1 (OMIM:177900)
- ADH1C (alcohol dehydrogenase 1C (class I), gamma polypeptide): alcohol dependence (OMIM:103780)
- AGTR1 (angiotensin II receptor type 1): essential hypertension, genetic (OMIM:145500)
- F2 (coagulation factor II, thrombin): cerebral infarction (OMIM:601367)
- TAS2R16 (taste 2 receptor member 16): alcohol dependence (OMIM:103780)
- CCL11 (C-C motif chemokine ligand 11): inherited susceptibility to asthma (OMIM:600807)
- ALOX5 (arachidonate 5-lipoxygenase): inherited susceptibility to asthma (OMIM:600807)
- HLA-G (major histocompatibility complex, class I, G): inherited susceptibility to asthma (OMIM:600807)
- PAX4 (paired box 4): diabetic ketoacidosis (OMIM:612227)
- HLA-DQB1 (major histocompatibility complex, class II, DQ beta 1): celiac disease (OMIM:212750); multiple sclerosis (OMIM:126200)
- NLGN3 (neuroligin 3): autism (OMIM:209850)
- HLA-DQA1 (major histocompatibility complex, class II, DQ alpha 1): celiac disease (OMIM:212750)
- SNRPN (small nuclear ribonucleoprotein polypeptide N): autism (OMIM:209850)
- F5 (coagulation factor V): cerebral infarction (OMIM:601367)
- MUC7 (mucin 7, secreted): inherited susceptibility to asthma (OMIM:600807)
- ALOX5AP (arachidonate 5-lipoxygenase activating protein): cerebral infarction (OMIM:601367)
- ADD1 (adducin 1): essential hypertension, genetic (OMIM:145500)
- FRZB (frizzled related protein): osteoarthritis (OMIM:165720)
- IL13 (interleukin 13): inherited susceptibility to asthma (OMIM:600807)
- SCGB3A2 (secretoglobin family 3A member 2): inherited susceptibility to asthma (OMIM:600807)
- PTGIS (prostaglandin I2 synthase): essential hypertension, genetic (OMIM:145500)
- ADH1B (alcohol dehydrogenase 1B (class I), beta polypeptide): alcohol dependence (OMIM:103780)
- TNF (tumor necrosis factor): inherited susceptibility to asthma (OMIM:600807)
- SLITRK1 (SLIT and NTRK like family member 1): trichotillomania (OMIM:613229)
- HLA-B (major histocompatibility complex, class I, B): ankylosing spondylitis 1 (OMIM:106300)
- HLA-DRB1 (major histocompatibility complex, class II, DR beta 1): multiple sclerosis (OMIM:126200)
- BRCA1 (BRCA1 DNA repair associated): breast-ovarian cancer, familial, susceptibility to, 1 (OMIM:604370)
- CYP3A5 (cytochrome P450 family 3 subfamily A member 5): essential hypertension, genetic (OMIM:145500)
- GABRA2 (gamma-aminobutyric acid type A receptor subunit alpha2): alcohol dependence (OMIM:103780)
- ECE1 (endothelin converting enzyme 1): essential hypertension, genetic (OMIM:145500)
- ATP1B1 (ATPase Na+/K+ transporting subunit beta 1): essential hypertension, genetic (OMIM:145500)
- NOD2 (nucleotide binding oligomerization domain containing 2): YAO SYNDROME (OMIM:617321)
- GNB3 (G protein subunit beta 3): essential hypertension, genetic (OMIM:145500)
- RGS5 (regulator of G protein signaling 5): essential hypertension, genetic (OMIM:145500)
- NLGN4X (neuroligin 4 X-linked): autism, susceptibility to, X-linked 2 (OMIM:300495); autism (OMIM:209850)
- HNMT (histamine N-methyltransferase): inherited susceptibility to asthma (OMIM:600807)
- COL2A1 (collagen type II alpha 1 chain): Legg-Calve-Perthes disease (OMIM:150600)

Further genes annotated to more specific terms (50):
SMCHD1, PPARG, CARTPT, FKBP5, ADH5, TAL1, UCP3, ABCG8, BMP4, NLRP1, AGRP, HTR2A, GHRL, FLRT3, NR0B2, POMC, LRIF1, IRF6, GNB1, SLCO1B1, CLCNKA, GJB2, SERPINH1, CLCNKB, GJB6,
APOL1, TYMS, FLT3, CFH, SDC3, TAL2, A2ML1, CST3, STOX1, NUP214, BAX, TPH2, SLCO1B3, NBN, DYNC2H1, ENPP1, IL6, DNMT3B, GDF3, GDF6, ADRB3, GJB3, BCR, TP53, NEK1

Phenotype: Non-Mendelian inheritance
A mode of inheritance that depends on genetic determinants in more than one gene.
Identifier: HP:0001426
Parent terms: is a Mode of inheritance
Child terms with annotated genes: Polygenic inheritance (34); Oligogenic inheritance (1); Digenic inheritance (16)
